# selenoamino acid metabolic pathway

Organism: Rattus norvegicus
Source: Rat Genome Database Pathway Ontology annotations
Evidence codes: IEA electronic annotation; ISO sequence orthology

Those metabolic reactions involved in the synthesis, utilization and/or degradation of selenoamino acids - amino acids in which a selenium atom replaces a sulfur atom. Examples include selenocysteine, selenohomocysteine and selenomethionine.

Genes annotated directly: IEA from KEGG; ISO from SMPDB (5):
- Papss1 (3'-phosphoadenosine 5'-phosphosulfate synthase 1)
- Cth (cystathionine gamma-lyase)
- Sephs2 (selenophosphate synthetase 2)
- Mars1 (methionyl-tRNA synthetase 1)
- Scly (selenocysteine lyase)

Genes annotated directly: IEA from KEGG (10):
Sephs1 Txnrd3 Mtr Kyat1 Mars2 Txnrd1 Txnrd2 Papss2 Kyat3 Inmt

Genes annotated directly: ISO from SMPDB (6):
- Ahcy (adenosylhomocysteinase)
- Cbs (cystathionine beta synthase)
- Ggt1 (gamma-glutamyltransferase 1)
- Mat2a (methionine adenosyltransferase 2A)
- Mat2b (methionine adenosyltransferase 2 non-catalytic beta subunit)
- Mettl6 (methyltransferase 6, tRNA N3-cytidine)

Identifier: PW:0000133
Parent terms: is a metabolic pathway of other amino acids
